GO term: pole cell formation
Species: Caenorhabditis elegans
Database: Gene Ontology annotations
Description: Formation of a small group of cells (pole cells) at the posterior pole of the insect blastula. They are the first cells to cellularize after the arrival of nuclei at the end of the syncytial blastula stage and are the precursors to the insect germ cells.
Identifier: GO:0007279
Parent terms: is a developmental process involved in reproduction; is a cellularization; part of pole cell development
Aspect: biological process
Evidence codes: IEA electronic annotation

Genes annotated directly (1):
- prg-1 (Piwi-like protein 1): involved in, IEA
